# CACNB1

Organism: Homo sapiens
Source: miEAA, miRTarBase mature

microRNAs (33):
- hsa-miR-4667-3p
- hsa-miR-5196-5p
- hsa-miR-4725-3p
- hsa-miR-6795-5p
- hsa-miR-6785-5p
- hsa-miR-6780b-5p
- hsa-miR-4524b-3p
- hsa-miR-149-3p
- hsa-miR-4749-3p
- hsa-miR-4270
- hsa-miR-186-5p
- hsa-miR-6754-5p
- hsa-miR-6769a-3p
- hsa-miR-625-5p
- hsa-miR-7845-5p
- hsa-miR-1324
- hsa-miR-1233-3p
- hsa-miR-6803-3p
- hsa-miR-6887-3p
- hsa-miR-7515
- hsa-miR-1470
- hsa-miR-6883-5p
- hsa-miR-1225-3p
- hsa-miR-4271
- hsa-miR-6887-5p
- hsa-miR-3202
- hsa-miR-6826-3p
- hsa-miR-4441
- hsa-miR-4469
- hsa-miR-6795-3p
- hsa-miR-7106-3p
- hsa-miR-4747-5p
- hsa-miR-4728-5p
